Transcription factor: BCL11A (BCL11 transcription factor A)
Species: Homo sapiens
Database: ChEA3 tissue library, brain
Content: genes co-expressed with the factor in samples of this tissue

Co-expressed genes (300):
NFIA, NFIB, BCL11B, NEUROD6, FOXG1, TCF4, PHIP, SOX11, ALPK1, STMN1, CEP15, HEY1, ETNK1, H3-3B, DPYSL2, ZFPM2, SYNE2, CREB5, TOB1, MAP1B, EPHA5, SLC5A1, MPPED2, KAT6B, LHX2,
TBR1, RUNX1T1, SLCO5A1, ST18, EIF4EP1, LCOR, RP11-749H20.3, ARRDC3, CTD-2554C21.2, FEZF2, TMEM33, NDST4, EMX1, PGAP1, NEUROG2, KLHL28, BNIP3L, ZNF292, NXNL2, TBC1D24, WTAP, THUMPD1, NYAP2, PTBP2, ST6GAL2,
PPP1R17, DMRT3, NR2E1, XPR1, EOMES, ZNF286B, SOX4, CLK1, CFAP69, TUBA1A, TECRL, RP11-646I6.3, KCNQ3, INSR, EYS, SRSF10, SMAD9, DEFB112, NUDT3, RASGEF1B, NOL4, THSD7A, UGT2A1, USP3, PABPC1P11,
RP11-460G11.2, ASB4, ACVR2A, PHACTR1, IRF2BP2, SETBP1, RP11-113D6.10, TFAP2C, SSBP2, REXO1L1P, ASTN2, PARP15, DAB1, PHLDA1, CPN2, SYT14, TMEM270, CASP2, NEUROD1, SLA, ARID2, RAB3D, AKR1B15, DMRTA2, MASP1,
CTD-2267D19.7, LINC02898, NHLH2, PUM2, TPH2, AMER2, ADD2, INHBB, MRPS18CP6, GSTA4, ZC3H11D, SKIL, TIGD1, HTN1, ZNF471, AP002962.1, SERTAD4, HDAC9, ZDHHC13, DACH1, MTF2, STON2, PRDM14, RP4-635E18.9, CDON,
SRSF3, GCSAML, ORC4, PPIP5K2, ZPBP2, RDH16, ARX, ZNF286A, RP11-307A17.2, AGO3, MCOLN3, ACSM2B, SLC6A15, RP11-455G16.1, DELEC1, RP11-397G17.1, FCRL5, AGO1, GGT6, GALR1, C1orf56, TEX35, MYO3A, KCNE4, GPR12,
ELAVL4, ANKRD36C, CLN5, KMT2E, PDE1A, CCSER1, EPHA7, MLLT11, INSL6, CYSLTR2, CNTNAP2, SPATA6L, LDHAL6CP, COLEC11, MTPAP, AKAP13, SUCLG2P4, LCLAT1, RP1-76C18.1, POGLUT1, MARCKS, FRK, TMC2, CCND2, RP11-153M7.3,
CYSLTR1, SLFN12L, RPL12P24, EFCAB3, VNN3P, CSNK1A1, TSC22D2, TBL1XR1, TRA2A, TMEM182, GGNBP1, RIMKLB, TTC39C, HTN3, ALG10B, FOS, CCDC169, MMS22L, SAXO6, MIR1915HG, CTTNBP2, DCUN1D1, SULT1E1, ZEB2, TRAPPC3L,
PTEN, AKT3, SLC22A25, PDE6A, PAPOLA, SRSF6, ANKRD44, MID1, GTSF1, SREK1, CDKAL1, ZNF451, MCTP2, PRDM2, RP11-490K7.4, EPPIN, LRP8, GLCCI1, POTEC, JAKMIP2, DYNAP, CHD9, MARCHF6, FAM231D, SRGAP1,
NIBAN3, CABP4, HNRNPH1, KYNU, TP53BP1, HMGB1, ARHGAP15, ZNF638, FAM76A, SUGT1, OLA1P3, ANKLE1, ZNF624, RP11-16E23.4, KLRD1, KMT2C, MLLT3, DCC, IYD, TOP2B, GLYATL1, TCF23, INTS7, RP11-673C5.1, ASB3,
CA5B, SOX5, CEP85L, PPP2R5E, RP11-386I23.1, ZNF677, MIPOL1, PELI2, ARID4A, GLYATL1P2, EZR, TPRXL, G6PC1, ZBTB10, ZNF835, OGA, GABPB2, TLK1, XAF1, PNISR, TNFRSF9, ATP10B, SPTLC3, EMX2, CKS2,
TMPRSS11B, DUOX2, PAK5, BICD1, TMEM236, TMEM212, DDX5, ADH4, HTRA4, FAM171B, RP11-33B1.1, OR7D2, ZNF284, ZNF135, EPM2AIP1, ANKRD36, CSPG4P12, XRRA1, HSD17B2, INO80D, SLC30A2, MYLK3, RBBP6, BZW2, RP11-453N18.1
